Organism: Homo sapiens
Source: Enrichr library BioPlex 2017
Set type: proteins that physically interact with the named protein or belong to its complex
Resource: http://bioplex.hms.harvard.edu/

Genes (11):
ARHGAP22, ARIH1, ATF2, BATF3, CREB5, FOS, FOSL2, JUNB, MLLT6, RALBP1, TPM1

Gene list: JUND
